Organism: Mus musculus
Source: miEAA, miRTarBase mature

microRNAs (1):
mmu-miR-7b-5p

microRNA set: Unc45b
